Organism: Homo sapiens
Source: Harmonizome dataset CCLE Cell Line Gene Mutation Profiles
Set type: cell line
Association: gene-cell line associations by mutation of gene in cell line
Measurement: gene mutation by hybrid capture sequencing

Genes (108):
- PTPN11 (protein tyrosine phosphatase non-receptor type 11)
- HGF (hepatocyte growth factor)
- DACH1 (dachshund family transcription factor 1)
- FLI1 (Fli-1 proto-oncogene, ETS transcription factor)
- TLK2 (tousled like kinase 2)
- AURKC (aurora kinase C)
- MECOM (MDS1 and EVI1 complex locus)
- KLK7 (kallikrein related peptidase 7)
- AAK1 (AP2 associated kinase 1)
- PNCK (pregnancy up-regulated nonubiquitous CaM kinase)
- RB1 (RB transcriptional corepressor 1)
- TCERG1L (transcription elongation regulator 1 like)
- CDK11B (cyclin dependent kinase 11B)
- MAP3K14 (mitogen-activated protein kinase kinase kinase 14)
- ADGRG4 (adhesion G protein-coupled receptor G4)
- TGFB2 (transforming growth factor beta 2)
- PDCD11 (programmed cell death 11)
- MSH3 (mutS homolog 3)
- TBCK (TBC1 domain containing kinase)
- FBN2 (fibrillin 2)
- AKAP4 (A-kinase anchoring protein 4)
- TMPO (thymopoietin)
- MAST1 (microtubule associated serine/threonine kinase 1)
- AKAP9 (A-kinase anchoring protein 9)
- PSKH2 (protein serine kinase H2)
- MTUS2 (microtubule associated scaffold protein 2)
- HECW1 (HECT, C2 and WW domain containing E3 ubiquitin protein ligase 1)
- NEK3 (NIMA related kinase 3)
- MCM3AP (minichromosome maintenance complex component 3 associated protein)
- AKAP12 (A-kinase anchoring protein 12)
- ATP11A (ATPase phospholipid transporting 11A)
- CEP43 (centrosomal protein 43)
- STK31 (serine/threonine kinase 31)
- MARK1 (microtubule affinity regulating kinase 1)
- CNTN5 (contactin 5)
- PIK3R4 (phosphoinositide-3-kinase regulatory subunit 4)
- PAX3 (paired box 3)
- FBN1 (fibrillin 1)
- NR1H2 (nuclear receptor subfamily 1 group H member 2)
- JAG1 (jagged canonical Notch ligand 1)
- GH1 (growth hormone 1)
- SACS (sacsin molecular chaperone)
- RPS6KA5 (ribosomal protein S6 kinase A5)
- HSP90B1 (heat shock protein 90 beta family member 1)
- DYRK1A (dual specificity tyrosine phosphorylation regulated kinase 1A)
- FN1 (fibronectin 1)
- ROBO1 (roundabout guidance receptor 1)
- ADAM28 (ADAM metallopeptidase domain 28)
- CSNK1G1 (casein kinase 1 gamma 1)
- PRKDC (protein kinase, DNA-activated, catalytic subunit)
- FLNC (filamin C)
- COQ8A (coenzyme Q8A)
- STK25 (serine/threonine kinase 25)
- GRIA3 (glutamate ionotropic receptor AMPA type subunit 3)
- GUCY2C (guanylate cyclase 2C)
- FGFR3 (fibroblast growth factor receptor 3)
- CREB3L2 (cAMP responsive element binding protein 3 like 2)
- MYH10 (myosin heavy chain 10)
- VPS13B (vacuolar protein sorting 13 homolog B)
- MMP2 (matrix metallopeptidase 2)
- PGR (progesterone receptor)
- PASK (PAS domain containing serine/threonine kinase)
- PDGFRB (platelet derived growth factor receptor beta)
- MAML2 (mastermind like transcriptional coactivator 2)
- BMP4 (bone morphogenetic protein 4)
- ETV1 (ETS variant transcription factor 1)
- MAF (MAF bZIP transcription factor)
- ROS1 (ROS proto-oncogene 1, receptor tyrosine kinase)
- LRRK1 (leucine rich repeat kinase 1)
- TP53 (tumor protein p53)
- BRAF (B-Raf proto-oncogene, serine/threonine kinase)
- HNF1A (HNF1 homeobox A)
- TEC (tec protein tyrosine kinase)
- NPR1 (natriuretic peptide receptor 1)
- UBE3B (ubiquitin protein ligase E3B)
- TNRC6B (trinucleotide repeat containing adaptor 6B)
- PER1 (period circadian regulator 1)
- CNTN6 (contactin 6)
- NCAM1 (neural cell adhesion molecule 1)
- MCM3AP-AS1 (MCM3AP antisense RNA 1)
- SRPK1 (SRSF protein kinase 1)
- MAP3K1 (mitogen-activated protein kinase kinase kinase 1)
- ADAM17 (ADAM metallopeptidase domain 17)
- CLTCL1 (clathrin heavy chain like 1)
- KALRN (kalirin RhoGEF kinase)
- ATF2 (activating transcription factor 2)
- PRKG2 (protein kinase cGMP-dependent 2)
- TENM1 (teneurin transmembrane protein 1)
- KDSR (3-ketodihydrosphingosine reductase)
- LMNB1 (lamin B1)
- RALBP1 (ralA binding protein 1)
- LATS1 (large tumor suppressor kinase 1)
- INSRR (insulin receptor related receptor)
- CSNK1G2 (casein kinase 1 gamma 2)
- FGFR1 (fibroblast growth factor receptor 1)
- ITPR2 (inositol 1,4,5-trisphosphate receptor type 2)
- TTN (titin)
- NCOA3 (nuclear receptor coactivator 3)
- ILK (integrin linked kinase)
- PDGFRA (platelet derived growth factor receptor alpha)
- TUFT1 (tuftelin 1)
- RAD50 (RAD50 double strand break repair protein)
- TLK1 (tousled like kinase 1)
- NTRK3 (neurotrophic receptor tyrosine kinase 3)
- NOTCH4 (notch receptor 4)
- MAML3 (mastermind like transcriptional coactivator 3)
- STK38 (serine/threonine kinase 38)
- TNN (tenascin N)

Gene list: NCIH2227
disease: carcinoma; small cell lung cancer (Cell Line Ontology, CLO_0008066)
